Organism: Homo sapiens
Source: Rat Genome Database disease ontology annotations
Evidence codes: IAGP association of genotype and phenotype

Genes annotated directly (2):
- SPG7 (SPG7 matrix AAA peptidase subunit, paraplegin): IAGP from ClinVar PMID:16199547
- UCHL1 (ubiquitin C-terminal hydrolase L1): IAGP from ClinVar; IAGP from OMIM; IAGP from ClinVar PMID:10563640; 2 more

Disease: hereditary spastic paraplegia 79B
A hereditary spastic paraplegia characterized by onset of spastic paraplegia and optic atrophy in the first decade of life that has material basis in homozygous or compound heterozygous mutation in the UCHL1 gene on chromosome 4p13.
Identifier: DOID:0112344
Synonyms: autosomal recessive spastic paraplegia 79B; early-onset progressive neurodegeneration-blindness-ataxia-spasticity syndrome; NDGOA; neurodegeneration with optic atrophy, childhood-onset; SPG79B
Parent terms: is a autosomal recessive disease; is a hereditary spastic paraplegia
